# MP:0005590 increased vasodilation

Organism: Mus musculus
Source: Enrichr library MGI Mammalian Phenotype 2017
Set type: genes associated with a phenotype

Genes (16):
Acvrl1 Agxt2 Bcar1 Cav1 CCL13 Chrd Crk Esr2 Gpsm1 Nos3 Plod3 Pomt1 Ptgdr Ptger3 Shc1 Smtnl1
